TAL1 (TAL bHLH transcription factor 1, erythroid differentiation factor)
Homo sapiens, ChEA3, ARCHS4 co-expression library

Content: the 300 genes whose expression follows the factor's most closely across public RNA-seq samples

Co-expressed genes (300):
XK, ANK1, SPTA1, TRIM10, HEMGN, SLFN14, SPTB, KEL, OSBP2, GFI1B, RHAG, ABCB10, GATA1, EPB42, MPP1, GYPA, FAXDC2, FECH, HBG2, ERMAP, SLC25A37, NFE2, GP1BA, TUBB1, NCOA4,
GMPR, MFSD2B, TRIM58, GRAP2, TLCD4, LIMS1, TFRC, ACRBP, PRKAR2B, EIF2AK1, SMIM5, BMP2K, EPOR, ITGA2B, CXCR2P1, GP6, RGS18, CAVIN2, PTCRA, GP9, PTGS1, AQP10, TREML1, CPOX, RUFY1,
ERFE, SELP, H2AC6, LY6G6F, KLF1, HMBS, RGS10, AHSP, TMCC2, SLC4A1, NT5M, RHCE, MAX, DDX11L9, BLVRB, DDX11L2, DDX11L10, BEND2, CLEC1B, RIPOR3, ARHGAP6, MFAP3L, CFAP161, MMD, CMTM5,
LYL1, CR1L, ITGB3, MARCHF2, NAT8B, MAP3K7CL, PPBP, TRAK2, ALOX12, OR2W3, SH3BGRL2, CABP5, XPO7, TMEM40, SCGB1C2, SCGB1C1, PF4V1, TSPO2, DAPP1, PF4, PEAR1, UBAC1, ESAM, PTP4A2P2, TUBA8,
GYPB, DDX11L1, LGALS12, PTPN18, ELOVL7, NT5C3A, FAM117A, WHAMMP2, HK1, H3C10, GTPBP2, ENKUR, FERMT3, GGTA1P, PKLR, PPBPP2, PIM1, KIF2A, RSU1, RGS6, KCNH2, PLA2G12A, RAB27B, RBM38, SIAH2,
ALAD, TSPAN33, ZNF185, LMO2, BTK, SMOX, HBQ1, KIF28P, NUDT4, BMP6, HACD4, DMTN, SNAP23, GP1BB, MIR1199, E2F2, GNG11, SLC40A1, ABCC4, E2F6P4, STOM, F13A1, RHD, LEPROT, SNCA,
HBD, TRIM40, RRM2P3, GSTA6P, MLH3, CD226, FRMD3, GYPE, PSTPIP2, CAT, P2RX1, RFESD, TLN1, RAB37, MINDY1, TMEM140, CA2, FHDC1, HBG1, SPX, LEPR, RPL23AP7, MBNL1, MTPN, CTDSPL,
DDX11L16, TMEM91, CCND3, OST4, MAN2A2, TANGO2, TPST2, SMIM1, KAT2B, SKAP2, RIOK3, EPB41, CETP, PIP4P2, MCUR1, UROD, ALAS2, PCGF5, LPAR5, TPTEP1, RNF11, CDKN2D, TRAPPC3L, GLYATL1P1, LY6G6E,
WHAMMP3, CA1, YPEL4, LY6G6D, CNST, DDI2, ARHGAP18, SUSD1, AGBL5, GYPC, TLR5, CCDC175, SPDYC, H2BC3, VCL, FBXO7, VSIG2, GP5, GUCY1B1, DYTN, CPNE5, TNFSF4, MIGA2, PADI4, NCK2,
ENDOD1, MIMS2, ABO, LGALSL, H3C2, EGF, NCBP2L, ANKLE1, CPEB4, KCTD20, FOXO3, GIPC3, SYTL4, ANKRD9, H2BC21, ADIPOR1, EFHC2, USP15, SSX2IP, SH3BGRL, METTL21EP, MED12L, FLI1, STON2, UBL4A,
LANCL3, STRADB, SNN, NATD1, YOD1, PICALM, SCFD2, PDZK1IP1, SPN, RAB32, INKA1, GCSAML, KLF3, ANO6, HBM, TFDP1, MOB1B, GPR55, CTSA, SLC6A9, ZNF367, P2RY1, FAM178B, GLRX5, GASK1A,
PRUNE1, MARCHF8, THEM5, RILP, SMPD4P1, PLEKHA8P1, SLC24A3, AMMECR1, HBA1, LIMS3, ST8SIA6, RAB3IL1, PAQR9, PARVB, HBB, PYCR2, H2AC17, STK11, CPED1, UBXN11, ABCB10P4, ICAM4, CDC14B, P2RY12, MINPP1
